extracellular membrane-bounded organelle
Homo sapiens, Harmonizome dataset GO Cellular Component Annotations 2025

Organized structure of distinctive morphology and function, bounded by a lipid bilayer membrane and occurring outside the cell. (Gene Ontology, GO_0065010)

Link: http://amigo.geneontology.org/amigo/term/GO:0065010
Set type: cellular component
Association: gene-cellular component associations from curated gene annotations
Measurement: association by literature curation

Genes (60):
GNAI2, GRIA4, TUBB4B, VCL, PHOSPHO1, ATP1A4, HEXD, HAS2, ATP1B1, PCMT1, ATP1A2, SLC5A5, EDIL3, MFGE8, OGN, CBR1, FGB, ARRDC1, SDCBP, PEG10, ARC, SLC39A12, APOA5, COL6A2, SLC12A2,
IFT172, ARRDC4, GPM6A, GNB1, CLTC, ATP2B3, ATP1A3, PRELP, SERPINE2, RAB3A, CD9, EFEMP2, CTSF, DNAJC3, MAN1B1, TFRC, TUBB2A, COL12A1, F5, APOA4, C8B, ITGB2, PKM, APOE, FBLN2,
COL6A3, PDCD6IP, APOA1, LFNG, RBP3, MOGAT1, OLFML3, SPTAN1, FGA, SLC11A2
